regulation of megakaryocyte differentiation (GO:0045652)
Mus musculus, miEAA, GO Annotations indirect mature

microRNAs (17):
- mmu-miR-93-5p
- mmu-miR-5101
- mmu-miR-20b-5p
- mmu-miR-20a-5p
- mmu-miR-24-3p
- mmu-miR-327
- mmu-miR-17-5p
- mmu-miR-1958
- mmu-miR-223-3p
- mmu-miR-26a-5p
- mmu-miR-495-3p
- mmu-miR-124-3p
- mmu-miR-703
- mmu-miR-1192
- mmu-miR-106b-5p
- mmu-miR-27b-3p
- mmu-miR-106a-5p
